Organism: Homo sapiens
Source: Enrichr library Rummagene transcription factors
Set type: gene sets mined from supplementary tables of open-access papers
Resource: https://rummagene.com/

Genes (304):
ADPRHL1, CLN5, CYSLTR2, SOX1, UCHL3, FGF9, CDADC1, SCEL, UBAC2, GPR180, NHLRC3, STK24, TEX26, HNRNPA1, SIAH3, CBY2, SLC25A15, ESD, UTP14A, ALG11, SLC25A30, OBI1, IRS2, SACS, CKAP2,
MRPL57, TPTE2, SERP2, ABCC4, STOML3, PABPC1, RCBTB1, KPNA3, MICU2, LHFPL6, LACC1, GAS6, PCCA, CDX2, EDNRB, RGCC, SPRY2, PDX1, FNDC3A, EBPL, CAB39L, ARL11, HTR2A, SLITRK5, ZMYM5,
THSD1, NUDT15, RPL21, VWA8, KCNRG, WBP4, SPATA13, KL, UPF3A, RNASEH2B, WASF3, MAB21L1, TPTE, ALG5, SUPT20H, USP12, ARGLU1, FARP1, TNFSF13B, GPR12, LRCH1, POMP, UTP14C, PDS5B, RNF17,
TNFRSF19, POGLUT2, DCUN1D2, ELF1, LAMP1, SLC15A1, SLITRK6, CCDC169, BIVM, IFT88, OLFM4, SERPINE3, LCP1, SLC10A2, SOX21, DCLK1, CCNA1, SPACA7, MIPEP, TFDP1, FREM2, TSC22D1, FAM124A, DIAPH3, PCDH8,
SHISA2, ATP11A, METTL21C, DGKH, SLC7A1, CDK8, SGCG, FLT3, TNFSF11, FAM216B, ATP12A, NDFIP2, F7, DNAJC15, MTMR6, GRTP1, KATNAL1, SOHLH2, GPR183, PCDH20, TGDS, MYCBP2, RB1, CCDC169-SOHLH2, GJB6,
MED4, TEX30, TBC1D4, GTF3A, NAXD, CNMD, ABHD13, MYO16, LRTM3, RASL11A, RASA3, ERICH6B, ARHGEF7, GSX1, EEF1AKMT1, UBL3, ZAR1L, TMTC4, CUL4A, KBTBD7, TEX29, KLHL1, NALF1, BRCA2, ALOX5AP,
IPO5, ATP8A2, AKAP11, EXOSC8, FGF14, CPAP, TPP2, GGACT, PCID2, B3GLCT, MEDAG, TM9SF2, URAD, ANKRD10, SAP18, LIG4, UFM1, KLF5, RUBCNL, ZDHHC20, VPS36, GPC6, RAP2A, RBM26, ERCC5,
COL4A2, C1QTNF9B, ATP7B, WDFY2, RCBTB2, CDC16, LRRC63, GPR18, N4BP2L1, RAB20, ZIC5, TUBA3D, DACH1, TPT1P8, GTF2F2, HS6ST3, ZC3H13, NUP58, CARS2, NAA16, SUCLA2, N4BP2L2, DLEU7, TUBA3C, POSTN,
GPC5, MZT1, TUBGCP3, COMMD6, HNRNPA1L2, MTUS2, TMEM255B, MRPS31, ZIC2, NEK5, PROZ, SERTM1, ING1, SPRYD7, SKA3, RXFP2, LMO7, MTIF3, HNRNPA1L3, SLITRK1, POLR1D, FBXL3, STARD13, DNAJC3, USPL1,
AMER2, PSPC1, RFC3, CRYL1, GPALPP1, LNX2, KCTD4, DIS3, SLC46A3, NALCN, KCTD12, SMAD9, OXGR1, EPSTI1, MCF2L, FOXO1, CLYBL, FRY, HSPH1, DZIP1, GJA3, TRPC4, SUGT1, C1QTNF9, MTRF1,
COG6, FLT1, LATS2, GRK1, CCDC70, ENOX1, SLAIN1, TRIM13, ACOD1, NEK3, PCDH17, MPHOSPH8, PARP4, UGGT2, CHAMP1, LPAR6, COL4A1, PROSER1, TDRD3, CPB2, ITGBL1, PCDH9, EFNB2, GJB2, ITM2B,
XPO4, RNF6, ZMYM2, DOCK9, CCDC122, SETDB2, BORA, INTS6, RFXAP, PHF11, PIBF1, ATP4B, PAN3, NUFIP1, F10, POU4F1, MBNL2, COG3, CLDN10, SLC9D1, DCT, TPT1, IL17D, SPART, TFDP3,
HMGB1, KLF12, NBEA, PABPC3

Gene set: PMC7592539-12885 2020 7456 MOESM4 ESM.xlsx-Sup TableS3 LMS Del Genes Conf-13Q34 1 TP63
Study: PMC7592539
